Organism: Homo sapiens
Source: DisGeNET, curated associations
Class: Congenital Abnormality

Associated genes (4):
- RDH5 (retinol dehydrogenase 5): score 0.80; CTD, GENOMICS_ENGLAND, ORPHANET, UNIPROT; 15 papers
- RLBP1 (retinaldehyde binding protein 1): score 0.73; CTD, GENOMICS_ENGLAND, ORPHANET, UNIPROT; 6 papers
- RHO (rhodopsin): score 0.71; CTD, GENOMICS_ENGLAND, ORPHANET; 1 papers
- PRPH2 (peripherin 2): score 0.70; CTD, GENOMICS_ENGLAND, ORPHANET; 1 papers

Disease: Fundus Albipunctatus
UMLS: C0311338
